Organism: Nakaseomyces glabratus CBS 138
Source: Gene Ontology annotations
Aspect: biological process
Evidence codes: IEA electronic annotation; IGI genetic interaction; ISA sequence alignment

Genes annotated directly (2):
- SNF1 (AMP-activated serine/threonine-protein kinase catalytic subunit SNF1): acts upstream of or within, IGI with SGD:S000002885 PMID:8945576; IEA
- STE11 (mitogen-activated protein kinase kinase kinase STE11): acts upstream of or within, IGI with SGD:S000004354 PMID:16110782; ISA PMID:16110782; IEA

Genes annotated directly: acts upstream of or within, IEA (105):
- ATG1 (serine/threonine protein kinase ATG1)
- BCK1 (mitogen-activated protein kinase kinase kinase BCK1)
- CAGL0B01925g
- CAGL0B03509g
- CAGL0B04147g
- CAGL0B04301g
- CAGL0C02893g
- CAGL0C03509g
- CAGL0C05005g
- CAGL0D01694g
- CAGL0D02002g
- CAGL0D02244g
- CAGL0D06600g
- CAGL0E05720g
- CAGL0F00649g
- CAGL0F00913g
- CAGL0F03311g
- CAGL0F03707g
- CAGL0F08415g
- CAGL0F09075g
- CAGL0G01716g
- CAGL0G02607g
- CAGL0G03047g
- CAGL0G04455g
- CAGL0G05720g
- CAGL0G06138g
- CAGL0G09020g
- CAGL0H00979g
- CAGL0H01639g
- CAGL0H01837g
- CAGL0H03245g
- CAGL0H03553g
- CAGL0H06259g
- CAGL0H07535g
- CAGL0H08019g
- CAGL0H09152g
- CAGL0H10208g
- CAGL0H10318g
- CAGL0I03498g
- CAGL0I04422g
- CAGL0I05390g
- CAGL0I06248g
- CAGL0I07513g
- CAGL0I08349g
- CAGL0I08899g
- CAGL0I09504g
- CAGL0J03432g
- CAGL0J03872g
- CAGL0J04972g
- CAGL0J05082g
- CAGL0J05940g
- CAGL0J11308g
- CAGL0J11638g
- CAGL0K00693g
- CAGL0K01617g
- CAGL0K01661g
- CAGL0K02167g
- CAGL0K02299g
- CAGL0K04301g
- CAGL0K05709g
- CAGL0K06479g
- CAGL0K07458g
- CAGL0K08514g
- CAGL0K10604g
- CAGL0K11275g
- CAGL0K11550g
- CAGL0K11990g
- CAGL0K12496g
- CAGL0L06820g
- CAGL0L07810g
- CAGL0L11550g
- CAGL0L12650g
- CAGL0M02299g
- CAGL0M02519g
- CAGL0M03729g
- CAGL0M08316g
- CAGL0M08360g
- CAGL0M08404g
- CAGL0M09361g
- CAGL0M10153g
- CAGL0M11396g
- CAGL0M13167g
- CAGL0M13541g
- CBK1 (serine/threonine protein kinase CBK1)
- CKA1 (casein kinase 2 catalytic subunit CKA1)
- CKA2 (casein kinase 2 catalytic subunit CKA2)
- DUN1 (serine/threonine protein kinase DUN1)
- FUS3 (mitogen-activated serine/threonine-protein kinase FUS3)
- GCN2 (serine/threonine-protein kinase GCN2)
- HOG1 (mitogen-activated protein kinase HOG1)
- IRE1 (bifunctional endoribonuclease/protein kinase IRE1)
- KSS1 (mitogen-activated serine/threonine-protein kinase KSS1)
- MKK1 (mitogen-activated protein kinase kinase MKK1)
- PBS2 (mitogen-activated protein kinase kinase PBS2)
- PHO85 (cyclin-dependent serine/threonine-protein kinase PHO85)
- PKH2 (serine/threonine protein kinase PKH2)
- RAD53 (serine/threonine/tyrosine protein kinase RAD53)
- RIM15 (protein kinase RIM15)
- SKY1 (serine/threonine protein kinase SKY1)
- SLT2 (mitogen-activated serine/threonine-protein kinase SLT2)
- SSK2 (mitogen-activated protein kinase kinase kinase SSK2)
- VPS15 (ubiquitin-binding serine/threonine protein kinase VPS15)
- YAK1 (serine/threonine protein kinase YAK1)
- YGK3 (GSK family serine/threonine-protein kinase)
- YPK2 (putative protein kinase YPK2)

GO term: protein phosphorylation
The process of introducing a phosphate group on to a protein.
Identifier: GO:0006468
Synonyms: protein amino acid phosphorylation
Parent terms: is a phosphorylation; is a protein modification process
Child terms with annotated genes: regulation of translational initiation by eIF2 alpha phosphorylation (1)
